Gene set: ccne2
Organism: Homo sapiens
Source: Harmonizome dataset GeneRIF Biological Term Annotations
Set type: biological term
Association: gene-biological term associations from literature-supported statements describing functions of genes
Measurement: association by literature curation
cyclin E2. The protein encoded by this gene belongs to the highly conserved cyclin family, whose members are characterized by a dramatic periodicity in protein abundance through the cell cycle. Cyclins function as regulators of CDK kinases. Different cyclins exhibit distinct expression and degradation patterns which contribute to the temporal coordination of each mitotic event. This cyclin forms a complex with and functions as a regulatory subunit of CDK2. This cyclin has been shown to specifically interact with CIP/KIP family of CDK inhibitors, and plays a role in cell cycle G1/S transition. The expression of this gene peaks at the G1-S phase and exhibits a pattern of tissue specificity distinct from that of cyclin E1. A significantly increased expression level of this gene was observed in tumor-derived cells. [provided by RefSeq, Jul 2008] (NCBI Entrez Gene Database, 9134)

Genes (2):
CCNE2 CHD8
